Calcium Ion Import (GO:0070509)
Homo sapiens, Enrichr library GO Biological Process 2026

Set type: genes annotated to a Gene Ontology biological process
Resource: http://www.geneontology.org/

Genes (33):
- ATP2A1 (ATPase sarcoplasmic/endoplasmic reticulum Ca2+ transporting 1)
- ATP2B4 (ATPase plasma membrane Ca2+ transporting 4)
- CACNA1A (calcium voltage-gated channel subunit alpha1 A)
- CACNA1B (calcium voltage-gated channel subunit alpha1 B)
- CACNA1C (calcium voltage-gated channel subunit alpha1 C)
- CACNA1D (calcium voltage-gated channel subunit alpha1 D)
- CACNA1E (calcium voltage-gated channel subunit alpha1 E)
- CACNA1F (calcium voltage-gated channel subunit alpha1 F)
- CACNA1G (calcium voltage-gated channel subunit alpha1 G)
- CACNA1H (calcium voltage-gated channel subunit alpha1 H)
- CACNA1I (calcium voltage-gated channel subunit alpha1 I)
- CACNA1S (calcium voltage-gated channel subunit alpha1 S)
- CACNA2D1 (calcium voltage-gated channel auxiliary subunit alpha2delta 1)
- CACNB2 (calcium voltage-gated channel auxiliary subunit beta 2)
- CALHM2 (calcium homeostasis modulator family member 2)
- MCUR1 (mitochondrial calcium uniporter regulator 1)
- MICU1 (mitochondrial calcium uptake 1)
- NALF1 (NALCN channel auxiliary factor 1)
- NALF2 (NALCN channel auxiliary factor 2)
- SLC24A1 (solute carrier family 24 member 1)
- SLC24A2 (solute carrier family 24 member 2)
- SLC24A4 (solute carrier family 24 member 4)
- SLC24A5 (solute carrier family 24 member 5)
- SLC8A1 (solute carrier family 8 member A1)
- TRPC4 (transient receptor potential cation channel subfamily C member 4)
- TRPM1 (transient receptor potential cation channel subfamily M member 1)
- TRPM2 (transient receptor potential cation channel subfamily M member 2)
- TRPV1 (transient receptor potential cation channel subfamily V member 1)
- TRPV2 (transient receptor potential cation channel subfamily V member 2)
- TRPV3 (transient receptor potential cation channel subfamily V member 3)
- TRPV4 (transient receptor potential cation channel subfamily V member 4)
- TRPV5 (transient receptor potential cation channel subfamily V member 5)
- TRPV6 (transient receptor potential cation channel subfamily V member 6)
